# Sakoda complex

Organism: Homo sapiens
Source: Enrichr library Rare Diseases AutoRIF ARCHS4 Predictions
Set type: genes associated with a disease
Resource: https://amp.pharm.mssm.edu/geneshot/

Genes (200):
EHD1, ARRB2, RHOG, ACP5, MGAT1, LCP2, TPP1, ZNF710, THEMIS2, LILRB5, SLC66A2, STAB1, TPCN1, SH3BP1, TNFRSF1B, FCGR2B, TMEM127, ACSL1, GNAI2, SIGLEC1, CD14, PPP1R12C, FCER1G, MAPKAPK2, TCIRG1,
OGFR, EMILIN2, SBNO2, GRN, ARAP1, TLR2, HCK, IL10RA, TFEB, HELZ2, CD4, FTL, GAA, SPHK1, TYMP, SRC, PIK3AP1, PSAP, IFI30, KDM6B, VSIG4, SIRPA, CSF1R, MMP19, SLC2A6,
LAMP1, PPP1R18, MPEG1, SOCS3, EFHD2, RALGDS, TRIM25, SLC15A3, CXCL16, LGMN, GRAMD1A, ELL, ADA2, NFKB2, STAT6, NCF2, METRNL, ELF4, TYK2, CYBB, LILRB1, CYTH1, FOLR2, TNIP1, TNFAIP2,
NUCB1, TNFRSF14, AOAH, FURIN, CCR5, SLAMF7, PPP1R9B, RIN3, RXRA, SUN2, CYTH4, TOM1, GRK2, RAPGEF1, SLC43A2, IL1RN, GAK, CCR1, ZC3H12A, C1QC, STK40, NPL, CEBPB, CD68, AP5B1,
DENND4B, CTSS, TRAF1, CYP27A1, BCL3, LILRB4, NFKB1, PLEKHM2, RAB35, FMNL1, CD163, APOBR, UNC93B1, EHBP1L1, PILRA, AQP9, MAN2B1, IQSEC1, ARHGEF11, SIGLEC9, ICAM1, LRCH4, RASSF4, PLEKHO2, TLR8,
CLCN7, CTDSP1, ADORA2A, HLA-A, AMPD3, PLEKHO1, FGR, CTSD, RNF19B, WDR81, CYBA, PIM3, CMKLR1, LAPTM5, OSCAR, NINJ1, LILRB2, VAV1, GBP2, CTSB, RAB7B, PLAUR, GPR84, SOD2, C1QA,
ADGRE2, MYO9B, IRF5, ITGAX, RNASE1, CTSZ, GMIP, CREG1, FCGRT, MYO1G, EML3, MMP9, CH507-9B2.1, MOB3C, CCRL2, ARHGEF2, SQOR, PFKFB3, VASP, MX2, C5AR1, NFKBIE, DHX58, USF2, KLF13,
TMEM259, ARHGAP4, LITAF, LGALS9, MSC, DOT1L, RELB, TYROBP, SPI1, ARHGEF10L, IFNGR2, TICAM1, CHMP4B, ABCD1, GPR132, ARL8A, NOD2, GRINA, LILRB3, C3AR1, PARP10, PRKCD, PIK3R5, STX11, FBRS
